PMC10500222__F1
Homo sapiens, Harmonizome dataset PFOCR Pathway Figure Associations 2024

CELF2 affects ferroptosis through the MAPK signalling pathway (Pathway Figure Optical Character Recognition, )

Study: PMC10500222
Link: https://pfocr.wikipathways.org/figures/PMC10500222__F1.html
Set type: pathway
Association: protein-pathway associations extracted from figures in published literature
Measurement: association by literature curation

Genes (12):
- ACSL4 (acyl-CoA synthetase long chain family member 4)
- ALOXE3 (arachidonate epidermal lipoxygenase 3)
- ARF6 (ARF GTPase 6)
- CELF2 (CUGBP Elav-like family member 2)
- GLS (glutaminase)
- GPX4 (glutathione peroxidase 4)
- NCOA4 (nuclear receptor coactivator 4)
- NFATC1 (nuclear factor of activated T cells 1)
- NR4A1 (nuclear receptor subfamily 4 group A member 1)
- SLC7A11 (solute carrier family 7 member 11)
- TFRC (transferrin receptor)
- WDR76 (WD repeat domain 76)
